# mcoln1

Organism: Homo sapiens
Source: Harmonizome dataset GeneRIF Biological Term Annotations
Set type: biological term
Association: gene-biological term associations from literature-supported statements describing functions of genes
Measurement: association by literature curation

mucolipin 1. This gene encodes a memberof the transient receptor potential (TRP) cation channel gene family. The transmembrane protein localizes to intracellular vesicular membranes including lysosomes, and functions in the late endocytic pathway and in the regulation of lysosomal exocytosis. The channel is permeable to Ca(2+), Fe(2+), Na(+), K(+), and H(+), and is modulated by changes in Ca(2+) concentration. Mutations in this gene result in mucolipidosis type IV. [provided by RefSeq, Oct 2009] (NCBI Entrez Gene Database, 57192)

Genes (3):
- PDCD6 (programmed cell death 6)
- MCOLN1 (mucolipin TRP cation channel 1)
- TFEB (transcription factor EB)
